Compound: PD230966
Species: Homo sapiens
Database: Probes & Drugs

Targets (5):
- DYRK1A (dual specificity tyrosine phosphorylation regulated kinase 1A): biochemical pActivity 5.58
- NPC1 (NPC intracellular cholesterol transporter 1): biochemical pActivity 5.8
- NPSR1 (neuropeptide S receptor 1): biochemical pActivity 5.4
- RAB9A (RAB9A, member RAS oncogene family): biochemical pActivity 5.8
- RORC (RAR related orphan receptor C): biochemical pActivity 4.95
